Disease: schizophrenia 4
Species: Xenopus laevis
Database: Alliance of Genome Resources disease annotations
Description: A schizophrenia that has material basis in an autosomal dominant mutation of the PRODH gene on chromosome 22q11.21.
Identifier: DOID:0070080
Synonyms: SCHIZOPHRENIA SUSCEPTIBILITY LOCUS, CHROMOSOME 22q11-RELATED; SCZD4
Parent terms: is a autosomal dominant disease; is a schizophrenia
Evidence codes: IEA electronic annotation

Associated genes (1):
- prodh.L (proline dehydrogenase (oxidase) 1 L homeolog): implicated via orthology, IEA based on PRODH (Hsa)
